# GO0071286 cellular response to magnesium ion

Organism: Homo sapiens
Source: miEAA, miRWalk GO mature

microRNAs (11):
- hsa-miR-124-3p
- hsa-miR-125b-5p
- hsa-miR-130b-3p
- hsa-miR-155-5p
- hsa-miR-18a-5p
- hsa-miR-19b-3p
- hsa-miR-22-3p
- hsa-miR-26b-5p
- hsa-miR-32-5p
- hsa-miR-421
- hsa-miR-590-3p
